# NAD+-protein-aspartate ADP-ribosyltransferase activity

Organism: Caenorhabditis elegans
Source: Gene Ontology annotations
Aspect: molecular function
Evidence codes: IBA biological aspect of ancestor; IEA electronic annotation

Catalysis of the reaction: L-aspartyl-[protein] + NAD+ = 4-O-(ADP-D-ribosyl)-L-aspartyl-[protein] + nicotinamide.

Genes annotated directly (3):
- parp-1 (Poly): enables, IBA; IEA
- parp-2 (Poly): enables, IBA; IEA
- tank-1 (Poly): enables, IBA; IEA

Identifier: GO:0140806
Parent terms: is a NAD+-protein mono-ADP-ribosyltransferase activity
